Gene list: ATPase activity, coupled to transmembrane movement of ions, phosphorylative mechanism (GO:0015662)
Species: Drosophila melanogaster
Database: FlyEnrichr library GO Molecular Function 2018
Set type: genes annotated to a Gene Ontology molecular function

Genes (11):
SERCA, CG45062, rdgB, Vha44, CG45063, VhaAC39-2, VhaAC39-1, PMCA, CG6230, ATP7, SPoCk
